skeletal muscle adaptation
Homo sapiens, Harmonizome dataset GO Biological Process Annotations 2015

Any process in which skeletal muscles change their phenotypic profiles in response to altered functional demands and a variety of signals. (Gene Ontology, GO_0043501)

Link: http://amigo.geneontology.org/amigo/term/GO:0043501
Set type: biological process

Genes (7):
MYOC, CACNA1S, IL15, CFLAR, MSTN, TRIM63, RPS6KB1
